# MP_INCREASED_SUSCEPTIBILITY_TO_INDUCED_THROMBOSIS

Organism: Mus musculus
Source: MSigDB 2026.2.Mm, Mammalian Phenotype Ontology

increased frequency, rate or severity of thrombus formation following stimulation of thrombosis by an external agent

Members (23):
- Ptgir (prostaglandin I receptor (IP))
- Nt5e (5' nucleotidase, ecto)
- Yod1 (YOD1 deubiquitinase)
- Ptgs2 (prostaglandin-endoperoxide synthase 2)
- Serpinc1 (serine (or cysteine) peptidase inhibitor, clade C (antithrombin), member 1)
- Serpind1 (serine (or cysteine) peptidase inhibitor, clade D, member 1)
- Alox12 (arachidonate 12-lipoxygenase)
- App (amyloid beta precursor protein)
- Rgs18 (regulator of G-protein signaling 18)
- Bmal1 (basic helix-loop-helix ARNT like 1)
- Gdf15 (growth differentiation factor 15)
- Adamts13 (ADAM metallopeptidase with thrombospondin type 1 motif 13)
- Fbln5 (fibulin 5)
- Thbd (thrombomodulin)
- Plat (plasminogen activator, tissue)
- Plau (plasminogen activator, urokinase)
- Gpx3 (glutathione peroxidase 3)
- Pros1 (protein S (alpha))
- Proz (protein Z, vitamin K-dependent plasma glycoprotein)
- Serpina10 (serine (or cysteine) peptidase inhibitor, clade A (alpha-1 antiproteinase, antitrypsin), member 10)
- Sell (selectin, lymphocyte)
- Procr (protein C receptor, endothelial)
- Anxa2 (annexin A2)

Exact source: MP:0031121
